Organism: Macaca mulatta
Source: Gene Ontology annotations
Aspect: molecular function
Evidence codes: IEA electronic annotation

Genes annotated directly (1):
- SEPSECS (Sep (O-phosphoserine) tRNA:Sec (selenocysteine) tRNA synthase): enables, IEA

GO term: selenotransferase activity
Catalysis of the transfer of a selenium-containing group from one compound (donor) to another (acceptor).
Identifier: GO:0016785
Synonyms: transferase activity, transferring selenium-containing groups
Parent terms: is a transferase activity
Child terms with annotated genes: O-phosphoseryl-tRNA(Sec) selenium transferase activity (1)
